Organism: Homo sapiens
Source: miEAA, GO Annotations indirect mature

microRNAs (720):
hsa-miR-4639-3p, hsa-miR-4743-3p, hsa-miR-628-5p, hsa-miR-6715b-5p, hsa-let-7a-2-3p, hsa-miR-5684, hsa-miR-324-5p, hsa-miR-7515, hsa-miR-3177-5p, hsa-miR-6852-3p, hsa-miR-6825-5p, hsa-miR-6855-5p, hsa-miR-6764-3p, hsa-miR-6875-5p, hsa-miR-3672, hsa-miR-4733-3p, hsa-miR-513c-3p, hsa-miR-6732-5p, hsa-miR-23a-3p, hsa-miR-4794, hsa-miR-339-5p, hsa-miR-148b-3p, hsa-miR-3908, hsa-miR-6134, hsa-miR-3926,
hsa-miR-6883-5p, hsa-miR-7159-3p, hsa-miR-1910-3p, hsa-miR-1307-3p, hsa-miR-5707, hsa-miR-4524a-3p, hsa-miR-4735-5p, hsa-miR-3149, hsa-miR-134-5p, hsa-miR-3196, hsa-miR-23a-5p, hsa-miR-8068, hsa-miR-4307, hsa-miR-29a-5p, hsa-miR-495-3p, hsa-miR-199a-5p, hsa-let-7g-3p, hsa-miR-3148, hsa-miR-603, hsa-miR-4687-5p, hsa-miR-3613-3p, hsa-miR-374a-3p, hsa-miR-4633-3p, hsa-miR-26a-2-3p, hsa-miR-4474-3p,
hsa-miR-5683, hsa-miR-362-3p, hsa-miR-4311, hsa-miR-6756-5p, hsa-miR-6894-5p, hsa-miR-93-3p, hsa-miR-548d-3p, hsa-miR-2115-3p, hsa-miR-4510, hsa-miR-485-5p, hsa-miR-488-5p, hsa-miR-4266, hsa-miR-4257, hsa-miR-873-3p, hsa-miR-3925-3p, hsa-miR-3689f, hsa-miR-32-5p, hsa-miR-3135b, hsa-miR-4296, hsa-miR-3616-5p, hsa-miR-4699-3p, hsa-miR-6880-5p, hsa-miR-9-3p, hsa-miR-636, hsa-miR-1182,
hsa-miR-648, hsa-miR-1249-5p, hsa-miR-4739, hsa-miR-3665, hsa-miR-4745-5p, hsa-miR-30e-5p, hsa-miR-6748-5p, hsa-miR-487b-5p, hsa-miR-6779-5p, hsa-miR-141-5p, hsa-miR-6722-3p, hsa-miR-3074-3p, hsa-miR-3142, hsa-miR-4701-5p, hsa-miR-944, hsa-miR-4672, hsa-miR-4710, hsa-miR-4504, hsa-miR-938, hsa-miR-4284, hsa-miR-650, hsa-miR-939-3p, hsa-miR-6785-5p, hsa-miR-376c-3p, hsa-miR-8052,
hsa-miR-3126-5p, hsa-miR-3190-3p, hsa-miR-526b-5p, hsa-miR-1827, hsa-miR-122-3p, hsa-miR-4480, hsa-miR-4728-5p, hsa-miR-744-3p, hsa-miR-711, hsa-miR-518c-5p, hsa-miR-524-5p, hsa-miR-5004-5p, hsa-miR-4756-5p, hsa-miR-3140-5p, hsa-miR-140-3p, hsa-miR-6130, hsa-miR-8081, hsa-miR-193b-5p, hsa-miR-4446-5p, hsa-miR-6072, hsa-miR-3138, hsa-miR-6790-5p, hsa-miR-1257, hsa-miR-6124, hsa-miR-4707-5p,
hsa-miR-204-5p, hsa-miR-5001-5p, hsa-miR-8071, hsa-miR-7150, hsa-miR-656-3p, hsa-miR-6799-5p, hsa-miR-6879-5p, hsa-miR-4441, hsa-miR-8063, hsa-miR-34c-5p, hsa-miR-4703-3p, hsa-miR-7705, hsa-miR-6735-5p, hsa-miR-219b-3p, hsa-miR-4685-5p, hsa-miR-372-5p, hsa-miR-943, hsa-miR-5011-5p, hsa-miR-331-3p, hsa-miR-1251-3p, hsa-miR-584-5p, hsa-miR-1295b-3p, hsa-miR-5001-3p, hsa-miR-92b-3p, hsa-miR-17-5p,
hsa-miR-548s, hsa-miR-2115-5p, hsa-miR-4789-3p, hsa-miR-3621, hsa-miR-651-5p, hsa-miR-6814-5p, hsa-miR-3127-3p, hsa-miR-1208, hsa-miR-548z, hsa-miR-1238-5p, hsa-miR-1273h-5p, hsa-miR-516b-5p, hsa-miR-3909, hsa-miR-186-5p, hsa-miR-671-5p, hsa-miR-548ae-3p, hsa-miR-34b-5p, hsa-miR-30c-1-3p, hsa-miR-2682-5p, hsa-miR-221-3p, hsa-miR-6867-5p, hsa-miR-6513-3p, hsa-miR-6875-3p, hsa-miR-877-3p, hsa-miR-6778-3p,
hsa-miR-6884-3p, hsa-miR-4529-3p, hsa-miR-6752-3p, hsa-miR-3922-5p, hsa-miR-1260a, hsa-miR-548ah-3p, hsa-miR-519d-5p, hsa-miR-4717-5p, hsa-miR-6747-3p, hsa-miR-7154-3p, hsa-miR-330-3p, hsa-miR-342-3p, hsa-miR-30c-5p, hsa-miR-34a-5p, hsa-miR-5695, hsa-miR-532-3p, hsa-miR-7843-3p, hsa-miR-423-3p, hsa-miR-762, hsa-miR-4705, hsa-miR-508-5p, hsa-miR-6792-3p, hsa-miR-6515-5p, hsa-miR-1207-5p, hsa-miR-6820-3p,
hsa-miR-6512-3p, hsa-miR-1247-3p, hsa-miR-1290, hsa-miR-152-3p, hsa-miR-548e-3p, hsa-miR-6839-5p, hsa-miR-595, hsa-miR-3689a-5p, hsa-miR-30a-5p, hsa-miR-1233-3p, hsa-miR-564, hsa-miR-4524b-3p, hsa-miR-6874-5p, hsa-miR-4662a-5p, hsa-miR-3160-3p, hsa-miR-181a-5p, hsa-miR-4790-3p, hsa-miR-335-5p, hsa-miR-6838-3p, hsa-miR-4468, hsa-miR-4474-5p, hsa-miR-940, hsa-miR-1267, hsa-miR-4786-3p, hsa-miR-676-3p,
hsa-miR-4482-3p, hsa-miR-330-5p, hsa-miR-4443, hsa-miR-6731-5p, hsa-miR-302c-5p, hsa-miR-548x-3p, hsa-miR-1250-3p, hsa-miR-4663, hsa-miR-1343-3p, hsa-miR-7110-3p, hsa-miR-766-5p, hsa-miR-6729-5p, hsa-miR-1298-5p, hsa-miR-6499-3p, hsa-miR-431-5p, hsa-miR-1976, hsa-miR-6881-3p, hsa-miR-183-3p, hsa-miR-548a-3p, hsa-miR-514b-5p, hsa-miR-3180, hsa-miR-423-5p, hsa-miR-7106-3p, hsa-miR-3651, hsa-miR-3121-3p,
hsa-miR-765, hsa-miR-3180-3p, hsa-miR-449b-5p, hsa-miR-1914-3p, hsa-miR-125b-5p, hsa-miR-7110-5p, hsa-miR-4420, hsa-miR-891a-3p, hsa-miR-892a, hsa-miR-181b-3p, hsa-miR-1271-5p, hsa-miR-3689d, hsa-miR-4492, hsa-miR-1296-5p, hsa-miR-5004-3p, hsa-miR-6865-3p, hsa-let-7c-5p, hsa-miR-4649-3p, hsa-miR-6878-5p, hsa-miR-24-3p, hsa-miR-651-3p, hsa-miR-6765-3p, hsa-miR-106b-5p, hsa-miR-5197-5p, hsa-miR-608,
hsa-miR-3118, hsa-miR-8077, hsa-miR-3941, hsa-miR-6783-5p, hsa-miR-15a-3p, hsa-miR-670-3p, hsa-miR-302f, hsa-miR-31-3p, hsa-miR-6500-5p, hsa-miR-660-5p, hsa-miR-5704, hsa-miR-596, hsa-miR-548aj-3p, hsa-miR-548j-3p, hsa-miR-766-3p, hsa-miR-6504-3p, hsa-miR-3668, hsa-miR-6507-3p, hsa-miR-1266-3p, hsa-miR-6760-3p, hsa-miR-4781-3p, hsa-miR-1303, hsa-miR-4438, hsa-miR-6764-5p, hsa-miR-631,
hsa-miR-1251-5p, hsa-miR-874-3p, hsa-miR-1238-3p, hsa-miR-483-3p, hsa-miR-4776-5p, hsa-miR-4470, hsa-miR-4789-5p, hsa-miR-367-5p, hsa-miR-3978, hsa-miR-500b-3p, hsa-miR-449a, hsa-miR-1227-3p, hsa-miR-3191-5p, hsa-miR-4483, hsa-miR-6815-5p, hsa-miR-1-3p, hsa-miR-4676-5p, hsa-miR-759, hsa-miR-6788-5p, hsa-miR-4774-5p, hsa-miR-6888-5p, hsa-miR-6742-3p, hsa-miR-3650, hsa-miR-3164, hsa-miR-149-3p,
hsa-miR-148a-3p, hsa-miR-340-5p, hsa-miR-93-5p, hsa-miR-4658, hsa-miR-6754-5p, hsa-miR-552-5p, hsa-miR-3171, hsa-miR-3529-3p, hsa-miR-1304-3p, hsa-miR-3689b-3p, hsa-miR-5591-3p, hsa-miR-5186, hsa-miR-549a-3p, hsa-miR-5586-3p, hsa-miR-3155b, hsa-miR-6832-5p, hsa-miR-10a-5p, hsa-miR-6729-3p, hsa-miR-3689e, hsa-miR-1287-3p, hsa-miR-4758-5p, hsa-miR-4768-3p, hsa-miR-30d-5p, hsa-miR-1277-5p, hsa-miR-6818-5p,
hsa-miR-497-3p, hsa-miR-574-5p, hsa-miR-3689b-5p, hsa-miR-6727-3p, hsa-miR-6890-3p, hsa-miR-4423-5p, hsa-miR-147a, hsa-miR-4691-3p, hsa-miR-132-3p, hsa-miR-4723-3p, hsa-miR-222-3p, hsa-miR-3163, hsa-miR-10b-5p, hsa-miR-6501-5p, hsa-miR-7-5p, hsa-miR-6748-3p, hsa-miR-3671, hsa-miR-3661, hsa-miR-7158-3p, hsa-miR-25-3p, hsa-miR-1291, hsa-miR-6830-3p, hsa-miR-6793-5p, hsa-miR-100-3p, hsa-miR-3170,
hsa-miR-4290, hsa-miR-4535, hsa-miR-6511a-5p, hsa-miR-6873-5p, hsa-miR-498-5p, hsa-miR-5193, hsa-miR-424-3p, hsa-miR-142-5p, hsa-miR-4465, hsa-miR-3606-3p, hsa-miR-6852-5p, hsa-miR-493-3p, hsa-miR-4495, hsa-miR-103a-3p, hsa-miR-4698, hsa-miR-548ac, hsa-miR-4265, hsa-miR-363-5p, hsa-miR-4452, hsa-miR-4713-5p, hsa-miR-6816-5p, hsa-miR-615-3p, hsa-miR-142-3p, hsa-miR-6893-5p, hsa-miR-7151-3p,
hsa-miR-573, hsa-miR-4471, hsa-miR-197-3p, hsa-miR-2467-3p, hsa-miR-5697, hsa-miR-6886-3p, hsa-miR-5089-5p, hsa-miR-5003-3p, hsa-miR-4646-3p, hsa-miR-6506-5p, hsa-miR-548aq-3p, hsa-miR-876-5p, hsa-miR-3199, hsa-miR-513a-3p, hsa-miR-4722-3p, hsa-miR-6775-3p, hsa-miR-4659a-3p, hsa-miR-3157-3p, hsa-miR-4282, hsa-miR-1273h-3p, hsa-miR-199b-5p, hsa-miR-4695-5p, hsa-miR-26a-5p, hsa-miR-186-3p, hsa-miR-1226-3p,
hsa-miR-107, hsa-miR-1287-5p, hsa-miR-3127-5p, hsa-miR-154-3p, hsa-miR-6807-5p, hsa-miR-4329, hsa-miR-575, hsa-miR-885-3p, hsa-miR-122-5p, hsa-miR-122b-5p, hsa-miR-3133, hsa-miR-30b-3p, hsa-miR-7106-5p, hsa-miR-644a, hsa-miR-6827-5p, hsa-miR-6884-5p, hsa-miR-98-5p, hsa-miR-4756-3p, hsa-miR-7843-5p, hsa-miR-4691-5p, hsa-miR-1302, hsa-miR-1289, hsa-miR-23b-3p, hsa-miR-31-5p, hsa-miR-4732-5p,
hsa-miR-642a-5p, hsa-miR-6842-5p, hsa-miR-4659b-3p, hsa-miR-3612, hsa-miR-6086, hsa-miR-18a-3p, hsa-miR-181b-2-3p, hsa-miR-127-5p, hsa-miR-21-5p, hsa-miR-5688, hsa-miR-6129, hsa-miR-4651, hsa-miR-6088, hsa-miR-1228-3p, hsa-miR-153-5p, hsa-miR-5582-3p, hsa-miR-4292, hsa-miR-652-3p, hsa-miR-4521, hsa-miR-664a-5p, hsa-miR-365b-5p, hsa-miR-381-3p, hsa-miR-511-3p, hsa-miR-200a-3p, hsa-miR-6791-5p,
hsa-miR-181b-5p, hsa-miR-30b-5p, hsa-miR-6845-3p, hsa-miR-3134, hsa-miR-4497, hsa-miR-6766-5p, hsa-miR-27b-3p, hsa-miR-1224-3p, hsa-miR-6745, hsa-miR-4279, hsa-miR-6871-5p, hsa-miR-548bb-3p, hsa-miR-5010-3p, hsa-miR-6784-3p, hsa-miR-181d-5p, hsa-miR-6840-3p, hsa-miR-4455, hsa-miR-7847-3p, hsa-miR-7855-5p, hsa-miR-30c-2-3p, hsa-miR-4780, hsa-miR-4252, hsa-miR-6756-3p, hsa-miR-3184-5p, hsa-miR-6891-3p,
hsa-miR-2355-3p, hsa-miR-6849-3p, hsa-miR-6750-5p, hsa-miR-5590-3p, hsa-miR-661, hsa-miR-4487, hsa-miR-4490, hsa-miR-6890-5p, hsa-miR-7703, hsa-miR-6741-3p, hsa-miR-1260b, hsa-miR-548am-3p, hsa-miR-1293, hsa-miR-6760-5p, hsa-miR-4638-5p, hsa-miR-1282, hsa-miR-593-3p, hsa-miR-665, hsa-miR-216b-3p, hsa-miR-548f-3p, hsa-miR-1297, hsa-miR-3918, hsa-miR-3663-5p, hsa-miR-548ar-3p, hsa-miR-3678-3p,
hsa-miR-130a-3p, hsa-miR-4743-5p, hsa-miR-550b-2-5p, hsa-miR-4632-5p, hsa-miR-552-3p, hsa-miR-1236-3p, hsa-miR-6794-3p, hsa-miR-377-5p, hsa-miR-2355-5p, hsa-miR-6767-3p, hsa-miR-4722-5p, hsa-miR-4520-3p, hsa-miR-20a-5p, hsa-miR-6851-5p, hsa-miR-6078, hsa-miR-4781-5p, hsa-miR-3689a-3p, hsa-miR-411-5p, hsa-miR-100-5p, hsa-miR-4486, hsa-miR-4481, hsa-miR-487a-3p, hsa-miR-4322, hsa-miR-6783-3p, hsa-miR-26b-5p,
hsa-miR-210-3p, hsa-miR-660-3p, hsa-miR-6806-5p, hsa-miR-616-5p, hsa-miR-5692a, hsa-miR-3183, hsa-miR-15b-5p, hsa-miR-6837-5p, hsa-miR-449c-5p, hsa-miR-3929, hsa-miR-218-5p, hsa-miR-6769b-3p, hsa-miR-4747-3p, hsa-miR-6864-3p, hsa-miR-6865-5p, hsa-miR-6734-3p, hsa-miR-8059, hsa-let-7f-5p, hsa-miR-4436b-3p, hsa-miR-4793-3p, hsa-miR-6133, hsa-miR-3691-3p, hsa-miR-519d-3p, hsa-miR-3155a, hsa-miR-4778-3p,
hsa-miR-3689c, hsa-miR-511-5p, hsa-miR-5194, hsa-miR-548au-3p, hsa-miR-6752-5p, hsa-miR-6848-3p, hsa-miR-188-3p, hsa-miR-6738-5p, hsa-miR-3620-3p, hsa-miR-3202, hsa-miR-6749-3p, hsa-miR-4423-3p, hsa-miR-4428, hsa-miR-3185, hsa-miR-1915-3p, hsa-miR-4286, hsa-miR-487a-5p, hsa-miR-128-3p, hsa-miR-1825, hsa-miR-432-5p, hsa-miR-3161, hsa-miR-6873-3p, hsa-miR-922, hsa-miR-6797-5p, hsa-miR-4679,
hsa-miR-6778-5p, hsa-miR-6780a-5p, hsa-miR-6822-5p, hsa-miR-193b-3p, hsa-miR-6817-3p, hsa-miR-4478, hsa-miR-3156-3p, hsa-miR-4469, hsa-miR-26b-3p, hsa-miR-382-3p, hsa-miR-2116-3p, hsa-miR-6824-3p, hsa-miR-378j, hsa-miR-4298, hsa-miR-3192-5p, hsa-miR-8085, hsa-miR-3913-5p, hsa-miR-4652-3p, hsa-miR-6843-3p, hsa-miR-181c-5p, hsa-miR-653-3p, hsa-miR-2276-3p, hsa-miR-558, hsa-miR-3659, hsa-miR-6083,
hsa-miR-432-3p, hsa-miR-6839-3p, hsa-miR-7-1-3p, hsa-miR-6781-5p, hsa-miR-124-3p, hsa-miR-203b-3p, hsa-miR-520d-5p, hsa-miR-4670-3p, hsa-miR-6728-3p, hsa-miR-6127, hsa-miR-4498, hsa-miR-4635, hsa-miR-4433b-5p, hsa-miR-206, hsa-miR-326, hsa-miR-150-5p, hsa-miR-8485, hsa-miR-20b-5p, hsa-let-7b-5p, hsa-miR-6796-5p, hsa-miR-3646, hsa-miR-510-5p, hsa-miR-6846-3p, hsa-miR-1233-5p, hsa-miR-590-3p,
hsa-miR-452-3p, hsa-miR-129-5p, hsa-miR-26a-1-3p, hsa-miR-3622a-5p, hsa-miR-329-3p, hsa-miR-6768-5p, hsa-miR-4293, hsa-miR-548az-3p, hsa-miR-6895-5p, hsa-miR-6516-5p, hsa-miR-1909-3p, hsa-miR-4269, hsa-miR-6759-5p, hsa-miR-192-5p, hsa-miR-3924, hsa-miR-455-3p, hsa-miR-568, hsa-miR-7850-5p, hsa-miR-2276-5p, hsa-miR-7845-5p, hsa-miR-6892-3p, hsa-miR-4649-5p, hsa-miR-3692-3p, hsa-miR-4775, hsa-miR-155-5p,
hsa-miR-6131, hsa-miR-6720-5p, hsa-miR-7160-5p, hsa-miR-182-5p, hsa-miR-8070, hsa-miR-4262, hsa-miR-203a-3p, hsa-miR-378c, hsa-miR-335-3p, hsa-miR-7-2-3p, hsa-miR-6808-5p, hsa-miR-484, hsa-miR-548h-3p, hsa-miR-515-5p, hsa-miR-4770, hsa-miR-4270, hsa-miR-223-5p, hsa-miR-4763-3p, hsa-miR-410-3p, hsa-miR-4716-5p, hsa-miR-578, hsa-miR-4520-2-3p, hsa-miR-519e-5p, hsa-miR-6862-3p, hsa-miR-190a-3p,
hsa-miR-365a-5p, hsa-miR-3122, hsa-miR-298, hsa-miR-1321, hsa-miR-629-5p, hsa-miR-4529-5p, hsa-miR-6731-3p, hsa-miR-619-5p, hsa-let-7a-5p, hsa-miR-466, hsa-miR-143-3p, hsa-miR-4533, hsa-miR-96-5p, hsa-miR-9-5p, hsa-miR-3167, hsa-miR-1245b-5p, hsa-miR-6802-3p, hsa-miR-27a-3p, hsa-miR-7113-3p, hsa-miR-92a-3p

microRNA set: monoatomic ion transmembrane transport (GO:0034220)
